# positive regulation of Golgi to plasma membrane protein transport

Organism: Xenopus laevis
Source: Gene Ontology annotations
Aspect: biological process
Evidence codes: IEA electronic annotation

Any process that activates or increases the frequency, rate or extent of the transport of proteins from the Golgi to the plasma membrane.

Genes annotated directly (2):
- cnst.L (consortin, connexin sorting protein L homeolog): acts upstream of or within, IEA
- cnst.S (consortin, connexin sorting protein S homeolog): acts upstream of or within, IEA

Identifier: GO:0042998
Synonyms: up regulation of Golgi to plasma membrane protein transport; up-regulation of Golgi to plasma membrane protein transport; upregulation of Golgi to plasma membrane protein transport
Parent terms: is a regulation of Golgi to plasma membrane protein transport; is a positive regulation of protein transport; is a positive regulation of protein localization to plasma membrane
Regulates: positively regulates Golgi to plasma membrane protein transport
